Methyl cpg binding protein 2 (MECP2)
Therapeutic Target Database, clinical trial target

Gene: MECP2
Synonyms: MethylCpGbinding protein 2; Methyl-CpG-binding protein 2; MeCp2 protein; MeCp2; MeCp-2 protein
Function: It can bind specifically to a single methyl-CpG pair. It is not influenced by sequences flanking the methyl-CpGs. Mediates transcriptional repression through interaction with histone deacetylase and the corepressor SIN3A. Binds both 5-methylcytosine (5mC) and 5-hydroxymethylcytosine (5hmC)-containing DNA, with a preference for 5-methylcytosine (5mC). Chromosomal protein that binds to methylated DNA.

Drugs by highest clinical status
Phase 1: AVXS-201
